Disease: autosomal dominant intellectual developmental disorder 11
Species: Xenopus laevis
Database: Alliance of Genome Resources disease annotations
Description: An autosomal dominant intellectual developmental disorder that has material basis in an autosomal dominant mutation of the EPB41L1 gene on chromosome 20q11.23.
Identifier: DOID:0070041
Synonyms: autosomal dominant mental retardation 11; autosomal dominant non-syndromic intellectual disability 11; chromosome 20q11-q12 deletion syndrome; EPB41L1-RELATED CONDITION; INTELLECTUAL DISABILITY, AUTOSOMAL DOMINANT 11; MRD11
Parent terms: is a autosomal dominant intellectual developmental disorder
Evidence codes: IEA electronic annotation

Associated genes (2):
- epb41l1.S (erythrocyte membrane protein band 4.1-like 1 S homeolog): implicated via orthology, IEA based on EPB41L1 (Hsa)
- epb41l1.L (erythrocyte membrane protein band 4.1-like 1 L homeolog): implicated via orthology, IEA based on EPB41L1 (Hsa)
